Phenotype: increased middle ear goblet cell number
Species: Mus musculus
Database: Mouse Genome Informatics, Mammalian Phenotype annotations of single-gene genotypes
Description: greater than the expected number of goblet cells in the middle ear epithelium
Identifier: MP:0020903
Parent terms: is a abnormal middle ear goblet cell number

Genes whose perturbation gives this phenotype (5):
- Lmna (lamin A): Lmna<Dhe>/Lmna<+> PMID:22819531
- Chd7 (chromodomain helicase DNA binding protein 7): Chd7<Ome>/Chd7<+> PMID:22539951
- Eya4 (EYA transcriptional coactivator and phosphatase 4): Eya4<tm1Jse>/Eya4<tm1Jse> PMID:18219393
- Enpp1 (ectonucleotide pyrophosphatase/phosphodiesterase 1): Enpp1<asj>/Enpp1<asj> PMID:27959908
- Tgif1 (TGFB-induced factor homeobox 1): Tgif1<tm1.1Caw>/Tgif1<tm1.1Caw> PMID:23459932
